GO0019509 l methionine salvage from methylthioadenosine
Homo sapiens, miEAA, miRWalk GO mature

microRNAs (16):
- hsa-miR-16-5p
- hsa-miR-21-5p
- hsa-miR-30b-5p
- hsa-miR-155-5p
- hsa-miR-26b-5p
- hsa-miR-375-3p
- hsa-miR-484
- hsa-miR-34a-5p
- hsa-miR-455-3p
- hsa-miR-30a-5p
- hsa-miR-92a-3p
- hsa-miR-196a-5p
- hsa-miR-92b-3p
- hsa-miR-1228-3p
- hsa-miR-769-5p
- hsa-miR-193b-3p
